GO term: response to nitrosative stress
Species: Macaca mulatta
Database: Gene Ontology annotations
Description: Any process that results in a change in state or activity of a cell or an organism (in terms of movement, secretion, enzyme production, gene expression, etc.) as a result of a nitrosative stress stimulus. Nitrosative stress is a state often resulting from exposure to high levels of nitric oxide (NO) or the highly reactive oxidant peroxynitrite, which is produced following interaction of NO with superoxide anions.
Identifier: GO:0051409
Parent terms: is a response to stress
Child terms with annotated genes: cellular response to nitrosative stress (4)
Aspect: biological process
Evidence codes: IEA electronic annotation

Genes annotated directly (1):
- DUSP6 (dual specificity phosphatase 6): involved in, IEA

Further genes annotated to more specific terms (4):
- ATG5 (autophagy related 5)
- ATM (ATM serine/threonine kinase)
- DDIT3 (DNA damage inducible transcript 3)
- STOX1 (storkhead box 1)
